microRNA set: amyloid-beta formation (GO:0034205)
Species: Rattus norvegicus
Database: miEAA, GO Annotations indirect mature

microRNAs (2):
- rno-miR-187-3p
- rno-miR-30a-5p
